XRCC5 (X-ray repair cross complementing 5) (part 3 of 8)
Homo sapiens, GTRD 20.06

Method: at least one ChIP-seq meta-cluster of the factor in the promoter, -1000 to +100 bp from the transcription start site

Bound genes, continued:
ENSG00000158169, ENSG00000158747, ENSG00000159216, ENSG00000159239, ENSG00000159247, ENSG00000159712, ENSG00000162840, ENSG00000163156, ENSG00000163602, ENSG00000164053, ENSG00000164393, ENSG00000164616, ENSG00000165121, ENSG00000166272, ENSG00000166848, ENSG00000167774, ENSG00000167807, ENSG00000168746, ENSG00000168852, ENSG00000169093, ENSG00000170409, ENSG00000170919, ENSG00000171714, ENSG00000172014, ENSG00000173366,
ENSG00000174715, ENSG00000174840, ENSG00000175170, ENSG00000176007, ENSG00000176124, ENSG00000176222, ENSG00000176654, ENSG00000176700, ENSG00000176882, ENSG00000176912, ENSG00000176933, ENSG00000177173, ENSG00000177337, ENSG00000177418, ENSG00000177738, ENSG00000177776, ENSG00000178636, ENSG00000178734, ENSG00000178882, ENSG00000179038, ENSG00000179101, ENSG00000180015, ENSG00000180071, ENSG00000180385, ENSG00000181135,
ENSG00000181222, ENSG00000181355, ENSG00000181741, ENSG00000182057, ENSG00000182621, ENSG00000183239, ENSG00000183308, ENSG00000183514, ENSG00000183586, ENSG00000183688, ENSG00000184220, ENSG00000184414, ENSG00000184523, ENSG00000185168, ENSG00000186152, ENSG00000186184, ENSG00000186301, ENSG00000186369, ENSG00000186448, ENSG00000186854, ENSG00000187812, ENSG00000188002, ENSG00000188086, ENSG00000188185, ENSG00000188223,
ENSG00000188280, ENSG00000188365, ENSG00000188850, ENSG00000188985, ENSG00000196096, ENSG00000196295, ENSG00000196605, ENSG00000196741, ENSG00000196826, ENSG00000196951, ENSG00000197099, ENSG00000197182, ENSG00000197258, ENSG00000197536, ENSG00000197670, ENSG00000197912, ENSG00000197943, ENSG00000198106, ENSG00000198211, ENSG00000198948, ENSG00000199719, ENSG00000200091, ENSG00000200895, ENSG00000201308, ENSG00000201395,
ENSG00000201715, ENSG00000202360, ENSG00000203321, ENSG00000203441, ENSG00000203497, ENSG00000203546, ENSG00000203709, ENSG00000203761, ENSG00000203804, ENSG00000204053, ENSG00000204055, ENSG00000204060, ENSG00000204121, ENSG00000204183, ENSG00000204188, ENSG00000204399, ENSG00000204422, ENSG00000204685, ENSG00000204709, ENSG00000204860, ENSG00000204872, ENSG00000205018, ENSG00000205360, ENSG00000205361, ENSG00000205414,
ENSG00000205464, ENSG00000205534, ENSG00000205622, ENSG00000205625, ENSG00000205794, ENSG00000206120, ENSG00000206145, ENSG00000206417, ENSG00000206549, ENSG00000206828, ENSG00000211643, ENSG00000211682, ENSG00000211808, ENSG00000211829, ENSG00000212127, ENSG00000212978, ENSG00000213025, ENSG00000213078, ENSG00000213133, ENSG00000213160, ENSG00000213172, ENSG00000213204, ENSG00000213228, ENSG00000213297, ENSG00000213310,
ENSG00000213332, ENSG00000213344, ENSG00000213355, ENSG00000213530, ENSG00000213560, ENSG00000213561, ENSG00000213735, ENSG00000213740, ENSG00000213783, ENSG00000213875, ENSG00000213888, ENSG00000213904, ENSG00000213926, ENSG00000213946, ENSG00000213999, ENSG00000214106, ENSG00000214145, ENSG00000214178, ENSG00000214189, ENSG00000214265, ENSG00000214347, ENSG00000214369, ENSG00000214429, ENSG00000214433, ENSG00000214439,
ENSG00000214465, ENSG00000214546, ENSG00000214559, ENSG00000214646, ENSG00000214657, ENSG00000214796, ENSG00000214826, ENSG00000214900, ENSG00000214999, ENSG00000215067, ENSG00000215105, ENSG00000215154, ENSG00000215156, ENSG00000215158, ENSG00000215177, ENSG00000215380, ENSG00000215409, ENSG00000215418, ENSG00000215440, ENSG00000215447, ENSG00000215452, ENSG00000215464, ENSG00000215467, ENSG00000215483, ENSG00000215790,
ENSG00000215802, ENSG00000215811, ENSG00000215838, ENSG00000215864, ENSG00000215878, ENSG00000216378, ENSG00000216519, ENSG00000216523, ENSG00000216560, ENSG00000216621, ENSG00000216624, ENSG00000216966, ENSG00000217372, ENSG00000217718, ENSG00000217801, ENSG00000217862, ENSG00000218027, ENSG00000218175, ENSG00000218283, ENSG00000218363, ENSG00000218586, ENSG00000218617, ENSG00000218672, ENSG00000218772, ENSG00000218902,
ENSG00000219085, ENSG00000219159, ENSG00000219273, ENSG00000219375, ENSG00000220347, ENSG00000220412, ENSG00000220666, ENSG00000220734, ENSG00000220739, ENSG00000220745, ENSG00000220804, ENSG00000220871, ENSG00000220960, ENSG00000221990, ENSG00000223349, ENSG00000223398, ENSG00000223419, ENSG00000223458, ENSG00000223473, ENSG00000223475, ENSG00000223478, ENSG00000223503, ENSG00000223508, ENSG00000223546, ENSG00000223612,
ENSG00000223635, ENSG00000223653, ENSG00000223669, ENSG00000223725, ENSG00000223734, ENSG00000223745, ENSG00000223749, ENSG00000223768, ENSG00000223791, ENSG00000223797, ENSG00000223799, ENSG00000223804, ENSG00000223935, ENSG00000224001, ENSG00000224027, ENSG00000224032, ENSG00000224040, ENSG00000224043, ENSG00000224063, ENSG00000224086, ENSG00000224093, ENSG00000224144, ENSG00000224157, ENSG00000224235, ENSG00000224238,
ENSG00000224311, ENSG00000224321, ENSG00000224334, ENSG00000224358, ENSG00000224366, ENSG00000224418, ENSG00000224441, ENSG00000224465, ENSG00000224467, ENSG00000224505, ENSG00000224535, ENSG00000224579, ENSG00000224616, ENSG00000224620, ENSG00000224629, ENSG00000224647, ENSG00000224666, ENSG00000224680, ENSG00000224689, ENSG00000224758, ENSG00000224786, ENSG00000224806, ENSG00000224807, ENSG00000224829, ENSG00000224834,
ENSG00000224864, ENSG00000224888, ENSG00000224897, ENSG00000224988, ENSG00000225011, ENSG00000225046, ENSG00000225067, ENSG00000225122, ENSG00000225138, ENSG00000225170, ENSG00000225173, ENSG00000225183, ENSG00000225205, ENSG00000225292, ENSG00000225329, ENSG00000225333, ENSG00000225336, ENSG00000225398, ENSG00000225407, ENSG00000225413, ENSG00000225442, ENSG00000225446, ENSG00000225506, ENSG00000225511, ENSG00000225513,
ENSG00000225640, ENSG00000225672, ENSG00000225675, ENSG00000225727, ENSG00000225741, ENSG00000225746, ENSG00000225806, ENSG00000225807, ENSG00000225808, ENSG00000225813, ENSG00000225850, ENSG00000225879, ENSG00000225880, ENSG00000225914, ENSG00000225938, ENSG00000225969, ENSG00000225975, ENSG00000225979, ENSG00000225981, ENSG00000226048, ENSG00000226068, ENSG00000226074, ENSG00000226142, ENSG00000226200, ENSG00000226212,
ENSG00000226239, ENSG00000226242, ENSG00000226243, ENSG00000226284, ENSG00000226314, ENSG00000226355, ENSG00000226356, ENSG00000226386, ENSG00000226394, ENSG00000226419, ENSG00000226420, ENSG00000226435, ENSG00000226440, ENSG00000226445, ENSG00000226465, ENSG00000226477, ENSG00000226553, ENSG00000226570, ENSG00000226595, ENSG00000226659, ENSG00000226683, ENSG00000226747, ENSG00000226756, ENSG00000226767, ENSG00000226803,
ENSG00000226819, ENSG00000226822, ENSG00000226853, ENSG00000226856, ENSG00000226864, ENSG00000226875, ENSG00000226881, ENSG00000226900, ENSG00000226912, ENSG00000226933, ENSG00000226944, ENSG00000226945, ENSG00000226954, ENSG00000226968, ENSG00000226987, ENSG00000227008, ENSG00000227014, ENSG00000227028, ENSG00000227036, ENSG00000227038, ENSG00000227072, ENSG00000227110, ENSG00000227141, ENSG00000227180, ENSG00000227198,
ENSG00000227203, ENSG00000227236, ENSG00000227243, ENSG00000227262, ENSG00000227271, ENSG00000227370, ENSG00000227398, ENSG00000227406, ENSG00000227436, ENSG00000227482, ENSG00000227492, ENSG00000227508, ENSG00000227540, ENSG00000227543, ENSG00000227589, ENSG00000227607, ENSG00000227634, ENSG00000227671, ENSG00000227702, ENSG00000227773, ENSG00000227775, ENSG00000227790, ENSG00000227799, ENSG00000227803, ENSG00000227832,
ENSG00000227835, ENSG00000227838, ENSG00000227842, ENSG00000227857, ENSG00000227864, ENSG00000227907, ENSG00000227946, ENSG00000227959, ENSG00000228015, ENSG00000228034, ENSG00000228037, ENSG00000228043, ENSG00000228044, ENSG00000228121, ENSG00000228144, ENSG00000228161, ENSG00000228175, ENSG00000228201, ENSG00000228252, ENSG00000228259, ENSG00000228265, ENSG00000228274, ENSG00000228283, ENSG00000228288, ENSG00000228293,
ENSG00000228322, ENSG00000228323, ENSG00000228327, ENSG00000228330, ENSG00000228340, ENSG00000228348, ENSG00000228350, ENSG00000228393, ENSG00000228404, ENSG00000228432, ENSG00000228481, ENSG00000228485, ENSG00000228506, ENSG00000228512, ENSG00000228585, ENSG00000228616, ENSG00000228624, ENSG00000228667, ENSG00000228695, ENSG00000228703, ENSG00000228709, ENSG00000228737, ENSG00000228750, ENSG00000228782, ENSG00000228791,
ENSG00000228801, ENSG00000228806, ENSG00000228816, ENSG00000228835, ENSG00000228839, ENSG00000228848, ENSG00000228872, ENSG00000228903, ENSG00000228917, ENSG00000228918, ENSG00000228933, ENSG00000228956, ENSG00000229036, ENSG00000229046, ENSG00000229048, ENSG00000229068, ENSG00000229112, ENSG00000229140, ENSG00000229167, ENSG00000229204, ENSG00000229237, ENSG00000229276, ENSG00000229282, ENSG00000229291, ENSG00000229299,
ENSG00000229303, ENSG00000229367, ENSG00000229386, ENSG00000229388, ENSG00000229407, ENSG00000229421, ENSG00000229473, ENSG00000229498, ENSG00000229530, ENSG00000229539, ENSG00000229559, ENSG00000229582, ENSG00000229590, ENSG00000229609, ENSG00000229666, ENSG00000229672, ENSG00000229715, ENSG00000229738, ENSG00000229758, ENSG00000229766, ENSG00000229840, ENSG00000229862, ENSG00000229922, ENSG00000229931, ENSG00000229947,
ENSG00000229970, ENSG00000229979, ENSG00000230021, ENSG00000230024, ENSG00000230043, ENSG00000230084, ENSG00000230091, ENSG00000230104, ENSG00000230118, ENSG00000230121, ENSG00000230124, ENSG00000230138, ENSG00000230142, ENSG00000230146, ENSG00000230157, ENSG00000230185, ENSG00000230201, ENSG00000230216, ENSG00000230258, ENSG00000230310, ENSG00000230337, ENSG00000230385, ENSG00000230400, ENSG00000230415, ENSG00000230438,
ENSG00000230457, ENSG00000230500, ENSG00000230501, ENSG00000230515, ENSG00000230530, ENSG00000230555, ENSG00000230558, ENSG00000230570, ENSG00000230595, ENSG00000230618, ENSG00000230641, ENSG00000230647, ENSG00000230658, ENSG00000230695, ENSG00000230710, ENSG00000230731, ENSG00000230750, ENSG00000230789, ENSG00000230821, ENSG00000230866, ENSG00000230886, ENSG00000230899, ENSG00000230910, ENSG00000230929, ENSG00000230952,
ENSG00000230955, ENSG00000230990, ENSG00000230993, ENSG00000231079, ENSG00000231160, ENSG00000231170, ENSG00000231188, ENSG00000231207, ENSG00000231231, ENSG00000231234, ENSG00000231292, ENSG00000231294, ENSG00000231302, ENSG00000231304, ENSG00000231328, ENSG00000231378, ENSG00000231424, ENSG00000231441, ENSG00000231471, ENSG00000231547, ENSG00000231584, ENSG00000231625, ENSG00000231626, ENSG00000231643, ENSG00000231655,
ENSG00000231703, ENSG00000231712, ENSG00000231770, ENSG00000231793, ENSG00000231802, ENSG00000231840, ENSG00000231856, ENSG00000231881, ENSG00000231884, ENSG00000231909, ENSG00000231916, ENSG00000231920, ENSG00000231933, ENSG00000231956, ENSG00000231991, ENSG00000232022, ENSG00000232065, ENSG00000232098, ENSG00000232104, ENSG00000232118, ENSG00000232121, ENSG00000232185, ENSG00000232202, ENSG00000232241, ENSG00000232298,
ENSG00000232334, ENSG00000232350, ENSG00000232380, ENSG00000232412, ENSG00000232455, ENSG00000232480, ENSG00000232482, ENSG00000232493, ENSG00000232503, ENSG00000232504, ENSG00000232515, ENSG00000232518, ENSG00000232559, ENSG00000232624, ENSG00000232725, ENSG00000232756, ENSG00000232768, ENSG00000232783, ENSG00000232874, ENSG00000232909, ENSG00000232912, ENSG00000232943, ENSG00000232947, ENSG00000232963, ENSG00000232983,
ENSG00000233008, ENSG00000233040, ENSG00000233044, ENSG00000233058, ENSG00000233098, ENSG00000233108, ENSG00000233155, ENSG00000233203, ENSG00000233236, ENSG00000233246, ENSG00000233268, ENSG00000233270, ENSG00000233313, ENSG00000233328, ENSG00000233352, ENSG00000233383, ENSG00000233396, ENSG00000233483, ENSG00000233492, ENSG00000233509, ENSG00000233529, ENSG00000233531, ENSG00000233547, ENSG00000233643, ENSG00000233656,
ENSG00000233672, ENSG00000233684, ENSG00000233720, ENSG00000233723, ENSG00000233766, ENSG00000233780, ENSG00000233806, ENSG00000233825, ENSG00000233850, ENSG00000233860, ENSG00000233871, ENSG00000233877, ENSG00000233891, ENSG00000233937, ENSG00000233975, ENSG00000233990, ENSG00000234062, ENSG00000234142, ENSG00000234174, ENSG00000234177, ENSG00000234233, ENSG00000234261, ENSG00000234279, ENSG00000234350, ENSG00000234354,
ENSG00000234383, ENSG00000234393, ENSG00000234494, ENSG00000234509, ENSG00000234515, ENSG00000234535, ENSG00000234569, ENSG00000234571, ENSG00000234680, ENSG00000234688, ENSG00000234690, ENSG00000234773, ENSG00000234775, ENSG00000234784, ENSG00000234816, ENSG00000234832, ENSG00000234928, ENSG00000235010, ENSG00000235013, ENSG00000235020, ENSG00000235021, ENSG00000235035, ENSG00000235042, ENSG00000235044, ENSG00000235060,
ENSG00000235062, ENSG00000235079, ENSG00000235084, ENSG00000235108, ENSG00000235129, ENSG00000235151, ENSG00000235214, ENSG00000235237, ENSG00000235280, ENSG00000235308, ENSG00000235319, ENSG00000235333, ENSG00000235354, ENSG00000235361, ENSG00000235366, ENSG00000235369, ENSG00000235371, ENSG00000235415, ENSG00000235424, ENSG00000235501, ENSG00000235549, ENSG00000235586, ENSG00000235645, ENSG00000235663, ENSG00000235685,
ENSG00000235689, ENSG00000235763, ENSG00000235790, ENSG00000235879, ENSG00000235910, ENSG00000235911, ENSG00000235924, ENSG00000235943, ENSG00000235944, ENSG00000235945, ENSG00000235991, ENSG00000236005, ENSG00000236008, ENSG00000236021, ENSG00000236107, ENSG00000236121, ENSG00000236153, ENSG00000236168, ENSG00000236172, ENSG00000236182, ENSG00000236200, ENSG00000236240, ENSG00000236255, ENSG00000236262, ENSG00000236269,
ENSG00000236307, ENSG00000236352, ENSG00000236514, ENSG00000236519, ENSG00000236527, ENSG00000236540, ENSG00000236542, ENSG00000236555, ENSG00000236591, ENSG00000236603, ENSG00000236606, ENSG00000236617, ENSG00000236643, ENSG00000236658, ENSG00000236677, ENSG00000236703, ENSG00000236711, ENSG00000236773, ENSG00000236790, ENSG00000236816, ENSG00000236869, ENSG00000236936, ENSG00000237004, ENSG00000237021, ENSG00000237054,
ENSG00000237092, ENSG00000237107, ENSG00000237126, ENSG00000237127, ENSG00000237130, ENSG00000237166, ENSG00000237193, ENSG00000237249, ENSG00000237265, ENSG00000237274, ENSG00000237276, ENSG00000237298, ENSG00000237301, ENSG00000237336, ENSG00000237347, ENSG00000237352, ENSG00000237361, ENSG00000237389, ENSG00000237436, ENSG00000237453, ENSG00000237494, ENSG00000237499, ENSG00000237557, ENSG00000237601, ENSG00000237643,
ENSG00000237655, ENSG00000237663, ENSG00000237705, ENSG00000237746, ENSG00000237753, ENSG00000237775, ENSG00000237784, ENSG00000237786, ENSG00000237799, ENSG00000237846, ENSG00000237854, ENSG00000237863, ENSG00000237864, ENSG00000237868, ENSG00000237879, ENSG00000237888, ENSG00000237939, ENSG00000237945, ENSG00000237947, ENSG00000237980, ENSG00000237987, ENSG00000238018, ENSG00000238021, ENSG00000238045, ENSG00000238055,
ENSG00000238123, ENSG00000238132, ENSG00000238139, ENSG00000238141, ENSG00000238150, ENSG00000238164, ENSG00000238166, ENSG00000238221, ENSG00000238266, ENSG00000238279, ENSG00000238287, ENSG00000238290, ENSG00000239265, ENSG00000239445, ENSG00000239523, ENSG00000239539, ENSG00000239569, ENSG00000239828, ENSG00000239831, ENSG00000239899, ENSG00000239911, ENSG00000239944, ENSG00000239969, ENSG00000239985, ENSG00000240006,
ENSG00000240050, ENSG00000240063, ENSG00000240122, ENSG00000240338, ENSG00000240416, ENSG00000240429, ENSG00000240477, ENSG00000240524, ENSG00000240667, ENSG00000240790, ENSG00000240875, ENSG00000240992, ENSG00000241069, ENSG00000241146, ENSG00000241383, ENSG00000241621, ENSG00000241622, ENSG00000241754, ENSG00000241846, ENSG00000242073, ENSG00000242136, ENSG00000242147, ENSG00000242154, ENSG00000242162, ENSG00000242242,
ENSG00000242267, ENSG00000242272, ENSG00000242314, ENSG00000242337, ENSG00000242387, ENSG00000242507, ENSG00000242675, ENSG00000242759, ENSG00000242791, ENSG00000242797, ENSG00000242849, ENSG00000243024, ENSG00000243193, ENSG00000243243, ENSG00000243295, ENSG00000243300, ENSG00000243404, ENSG00000243479, ENSG00000243491, ENSG00000243501, ENSG00000243583, ENSG00000243609, ENSG00000243995, ENSG00000244036, ENSG00000244153,
ENSG00000244171, ENSG00000244239, ENSG00000244255, ENSG00000244265, ENSG00000244283, ENSG00000244300, ENSG00000244310, ENSG00000244422, ENSG00000244480, ENSG00000244513, ENSG00000244541, ENSG00000244556, ENSG00000244560, ENSG00000244561, ENSG00000244573, ENSG00000244619, ENSG00000244627, ENSG00000244668, ENSG00000244682, ENSG00000244730, ENSG00000244879, ENSG00000245059, ENSG00000245112, ENSG00000245281, ENSG00000245322,
ENSG00000245330, ENSG00000245468, ENSG00000245526, ENSG00000245552, ENSG00000245694, ENSG00000245750, ENSG00000245768, ENSG00000245904, ENSG00000245910, ENSG00000245958, ENSG00000246250, ENSG00000246263, ENSG00000246323, ENSG00000246334, ENSG00000246560, ENSG00000246575, ENSG00000246851, ENSG00000246877, ENSG00000246889, ENSG00000246982, ENSG00000247199, ENSG00000247317, ENSG00000247324, ENSG00000247373, ENSG00000247570,
ENSG00000247699, ENSG00000247735, ENSG00000248015, ENSG00000248050, ENSG00000248092, ENSG00000248101, ENSG00000248121, ENSG00000248122, ENSG00000248161, ENSG00000248227, ENSG00000248235, ENSG00000248245, ENSG00000248275, ENSG00000248278, ENSG00000248347, ENSG00000248461, ENSG00000248503, ENSG00000248521, ENSG00000248531, ENSG00000248587, ENSG00000248621, ENSG00000248626, ENSG00000248652, ENSG00000248668, ENSG00000248693,
ENSG00000248717, ENSG00000248740, ENSG00000248803, ENSG00000248861, ENSG00000248873, ENSG00000248916, ENSG00000248925, ENSG00000248993, ENSG00000248996, ENSG00000249069, ENSG00000249085, ENSG00000249096, ENSG00000249112, ENSG00000249116, ENSG00000249141, ENSG00000249149, ENSG00000249175, ENSG00000249209, ENSG00000249216, ENSG00000249240, ENSG00000249249, ENSG00000249262, ENSG00000249307, ENSG00000249333, ENSG00000249345,
ENSG00000249367, ENSG00000249372, ENSG00000249378, ENSG00000249494, ENSG00000249539, ENSG00000249540, ENSG00000249572, ENSG00000249590, ENSG00000249650, ENSG00000249661, ENSG00000249669, ENSG00000249673, ENSG00000249679, ENSG00000249738, ENSG00000249740, ENSG00000249741, ENSG00000249743, ENSG00000249773, ENSG00000249819, ENSG00000249846, ENSG00000249888, ENSG00000249898, ENSG00000249967, ENSG00000250061, ENSG00000250115,
ENSG00000250159, ENSG00000250222, ENSG00000250243, ENSG00000250244, ENSG00000250247, ENSG00000250264, ENSG00000250282, ENSG00000250299, ENSG00000250309, ENSG00000250349, ENSG00000250362, ENSG00000250400, ENSG00000250515, ENSG00000250519, ENSG00000250522, ENSG00000250540, ENSG00000250573, ENSG00000250600, ENSG00000250613, ENSG00000250634, ENSG00000250644, ENSG00000250666, ENSG00000250678, ENSG00000250705, ENSG00000250762,
ENSG00000250770, ENSG00000250900, ENSG00000250910, ENSG00000250914, ENSG00000250938, ENSG00000250971, ENSG00000251001, ENSG00000251003, ENSG00000251015, ENSG00000251079, ENSG00000251118, ENSG00000251131, ENSG00000251151, ENSG00000251161, ENSG00000251164, ENSG00000251298, ENSG00000251345, ENSG00000251357, ENSG00000251396, ENSG00000251439, ENSG00000251445, ENSG00000251463, ENSG00000251485, ENSG00000251513, ENSG00000251516,
ENSG00000251526, ENSG00000251529, ENSG00000251537, ENSG00000251550, ENSG00000251569, ENSG00000251583, ENSG00000251604, ENSG00000251675, ENSG00000251680, ENSG00000252139, ENSG00000252192, ENSG00000252211, ENSG00000252804, ENSG00000252850, ENSG00000253047, ENSG00000253120, ENSG00000253133, ENSG00000253135, ENSG00000253172, ENSG00000253196, ENSG00000253234, ENSG00000253242, ENSG00000253244, ENSG00000253266, ENSG00000253320,
ENSG00000253329, ENSG00000253330, ENSG00000253338, ENSG00000253390, ENSG00000253395, ENSG00000253413, ENSG00000253415, ENSG00000253428, ENSG00000253445, ENSG00000253477, ENSG00000253535, ENSG00000253549, ENSG00000253552, ENSG00000253582, ENSG00000253590, ENSG00000253603, ENSG00000253618, ENSG00000253633, ENSG00000253669, ENSG00000253677, ENSG00000253695, ENSG00000253698, ENSG00000253720, ENSG00000253771, ENSG00000253779,
ENSG00000253794, ENSG00000253817, ENSG00000253819, ENSG00000253821, ENSG00000253822, ENSG00000253823, ENSG00000253841, ENSG00000253852, ENSG00000253865, ENSG00000253882, ENSG00000253889, ENSG00000253917, ENSG00000253919, ENSG00000253945, ENSG00000253963, ENSG00000253981, ENSG00000253997, ENSG00000254027, ENSG00000254042, ENSG00000254064, ENSG00000254065, ENSG00000254067, ENSG00000254170, ENSG00000254233, ENSG00000254244,
ENSG00000254265, ENSG00000254271, ENSG00000254286, ENSG00000254308, ENSG00000254333, ENSG00000254363, ENSG00000254427, ENSG00000254456, ENSG00000254483, ENSG00000254552, ENSG00000254553, ENSG00000254554, ENSG00000254610, ENSG00000254635, ENSG00000254673, ENSG00000254678, ENSG00000254680, ENSG00000254692, ENSG00000254699, ENSG00000254706, ENSG00000254727, ENSG00000254732, ENSG00000254733, ENSG00000254762, ENSG00000254779,
ENSG00000254791, ENSG00000254842, ENSG00000254854, ENSG00000254860, ENSG00000254893, ENSG00000254906, ENSG00000254929, ENSG00000254952, ENSG00000254973, ENSG00000255045, ENSG00000255050, ENSG00000255054, ENSG00000255063, ENSG00000255073, ENSG00000255093, ENSG00000255104, ENSG00000255121, ENSG00000255136, ENSG00000255139, ENSG00000255144, ENSG00000255145, ENSG00000255169, ENSG00000255198, ENSG00000255234, ENSG00000255236,
ENSG00000255254, ENSG00000255267, ENSG00000255292, ENSG00000255326, ENSG00000255331, ENSG00000255339, ENSG00000255401, ENSG00000255427, ENSG00000255432, ENSG00000255439, ENSG00000255507, ENSG00000255508, ENSG00000255513, ENSG00000255517, ENSG00000255533, ENSG00000255552, ENSG00000255568, ENSG00000255585, ENSG00000255663, ENSG00000255679, ENSG00000255730, ENSG00000255790, ENSG00000255807, ENSG00000255835, ENSG00000255864,
ENSG00000255872, ENSG00000255921, ENSG00000255951, ENSG00000255966, ENSG00000255968, ENSG00000255992, ENSG00000256007, ENSG00000256028, ENSG00000256030, ENSG00000256035, ENSG00000256044, ENSG00000256073, ENSG00000256098, ENSG00000256100, ENSG00000256128, ENSG00000256159, ENSG00000256164, ENSG00000256176, ENSG00000256206, ENSG00000256221, ENSG00000256222, ENSG00000256237, ENSG00000256248, ENSG00000256276, ENSG00000256343,
ENSG00000256347, ENSG00000256377, ENSG00000256385, ENSG00000256407, ENSG00000256464, ENSG00000256500, ENSG00000256514, ENSG00000256566, ENSG00000256591, ENSG00000256594, ENSG00000256632, ENSG00000256637, ENSG00000256646, ENSG00000256681, ENSG00000256742, ENSG00000256825, ENSG00000256826, ENSG00000256861, ENSG00000256925, ENSG00000256950, ENSG00000256966, ENSG00000256969, ENSG00000256982, ENSG00000256984, ENSG00000257052,
ENSG00000257065, ENSG00000257129, ENSG00000257135, ENSG00000257155, ENSG00000257221, ENSG00000257252, ENSG00000257289, ENSG00000257303, ENSG00000257327, ENSG00000257341, ENSG00000257345, ENSG00000257350, ENSG00000257355, ENSG00000257379, ENSG00000257404, ENSG00000257433, ENSG00000257488, ENSG00000257489, ENSG00000257497, ENSG00000257512, ENSG00000257520, ENSG00000257622, ENSG00000257680, ENSG00000257681, ENSG00000257718,
ENSG00000257730, ENSG00000257763, ENSG00000257767, ENSG00000257800, ENSG00000257808, ENSG00000257818, ENSG00000257830, ENSG00000257839, ENSG00000257878, ENSG00000257905, ENSG00000257921, ENSG00000257953, ENSG00000258017, ENSG00000258018, ENSG00000258026, ENSG00000258038, ENSG00000258048, ENSG00000258072, ENSG00000258077, ENSG00000258082, ENSG00000258086, ENSG00000258101, ENSG00000258114, ENSG00000258179, ENSG00000258186,
ENSG00000258197, ENSG00000258230, ENSG00000258253, ENSG00000258256, ENSG00000258285, ENSG00000258311, ENSG00000258325, ENSG00000258352, ENSG00000258380, ENSG00000258384, ENSG00000258402, ENSG00000258404, ENSG00000258411, ENSG00000258446, ENSG00000258457, ENSG00000258465, ENSG00000258474, ENSG00000258491, ENSG00000258503, ENSG00000258529, ENSG00000258539, ENSG00000258568, ENSG00000258569, ENSG00000258595, ENSG00000258620,
ENSG00000258623, ENSG00000258633, ENSG00000258636, ENSG00000258653, ENSG00000258655, ENSG00000258658, ENSG00000258665, ENSG00000258668, ENSG00000258674, ENSG00000258677, ENSG00000258690, ENSG00000258691, ENSG00000258704, ENSG00000258728, ENSG00000258777, ENSG00000258790, ENSG00000258881, ENSG00000258887, ENSG00000258924, ENSG00000258934, ENSG00000258941, ENSG00000258957, ENSG00000258959, ENSG00000258970, ENSG00000258982,
ENSG00000258999, ENSG00000259003, ENSG00000259013, ENSG00000259051, ENSG00000259053, ENSG00000259054, ENSG00000259060, ENSG00000259066, ENSG00000259080, ENSG00000259088, ENSG00000259115, ENSG00000259121, ENSG00000259130, ENSG00000259132, ENSG00000259164, ENSG00000259235, ENSG00000259251, ENSG00000259275, ENSG00000259280, ENSG00000259285, ENSG00000259288, ENSG00000259316, ENSG00000259319, ENSG00000259338, ENSG00000259347
